Organism: Homo sapiens
Source: ChEA3 tissue library, urinary
Content: genes co-expressed with the factor in samples of this tissue

Co-expressed genes (300):
JMY, LATS1, ZCCHC14, PURB, KAT6A, BTBD7, HRK, IRS2, SPEN, HECA, CICP5, BRD3, RLIM, BCOR, CDK19, ZNF318, HINT3, PCDHGB8P, SMAD5, TLE3, MECP2, GTF3C4, BRD1, RNF169, PPP4R3A,
ZBTB10, DCAF10, DSTYK, LAGE3P1, KLHL11, NSD1, SOCS7, NPTX1, CTB-88F18.2, GSE1, CREBBP, MAML1, KLF12, KIF1B, ZNF106, ZFX, CNOT6, GARRE1, SETP14, KLHDC10, SLC35F1, PDZD8, RP11-473P24.2, CCNT1, PRRC2B,
ATXN1, PUM1, ZNF592, GLULP3, MSL1, ARID1A, RP11-249L21.4, SCAF8, ZNF536, ZNF850, RP11-144L1.8, STAG2, LSM11, YY1, CYP51A1P2, ACTL7A, RP11-296E7.1, POM121L14P, KB-1980E6.2, RP11-69M1.3, AGO2, PELI2, NUDT19, SAMD4B, TASL,
ACVR2B, FMR1, RPL3P8, DGKZP1, SMAD9, CELF1, ZNF734P, PM20D2, TSHZ3, EIF4A1P1, RPL5P20, TRRAP, LMTK2, CTD-2272G21.2, SAMD8, PTCH1, AKAP10, HIC2, GAPVD1, ZBTB34, ZNF724, CCP110, MGC2752, ZSCAN29, TUBGCP4,
PPP1R15B, RP11-317N8.4, EP300, S1PR2, NOXO1, RP11-293B20.2, ZNF516, WIZP1, AC002519.6, SENP6, TSHZ1, KMT2D, CTC-559E9.12, FBXW2, RPS2P4, ADAM29, RPS4XP8, RP11-160C18.5, UBN2, E2F2, H3P44, DCP2, KRT18P38, SDK2, KDM7A,
PAICSP4, PYGO1, PCNX1, ZBED4, XRCC6P3, RP11-47F1.1, SP1, HOOK3, KDM3B, SIN3A, XIAP, ZBTB43, MSS51, SKI, KDM5C, C1orf21, GID4, RP11-332G1.1, KMT2A, FOXK1, RP11-182N22.7, SLC30A10, MKRN9P, SOCS4, DIDO1,
AC093698.1, RP13-228J13.6, KCTD9P1, BRI3BP, LRRC58, SMARCC2, RPL7P21, CBX5, KMT2B, ICAM4, RSBN1L, TTYH2, IGSF9B, RBMXP2, PRPS1L1, POMK, PHF8, FEM1B, KCTD15, PCDHA14, ZSWIM6, SMIM13, TNKS, ZC3H4, CTD-2290P7.1,
RBM12B, RP11-2I17.1, SPAG9, ZXDB, CREB5, KLHL28, BCORL1, GDF5-AS1, RBM33, RNF217, QKI, RP11-613H2.2, KRT8P7, RPL7AP30, E2F6P3, SF3B3, SDE2, YME1L1P1, RPL7AP71, COLEC12, SLC16A10, SPCS2P3, RPL6P27, ASB7, LINC02693,
ZFP82, CRKL, SP9, PRPF8, RPS6KB1, ZNF451, MEF2A, HSPA8P11, FAM117B, NOP56, ISL2, ACTMAP, KANSL1, RNF24, SRP68P2, RP11-209M4.1, PRRC2A, ZNF764, PDCD6IPP2, KRTAP19-1, AC092664.1, POU2F1, TNRC6C, TPM3P1, LL0XNC01-221F2.2,
APOOL, CTD-2547L16.3, VTI1BP2, NDST4, PRR25, CREBRF, AC074019.2, GATAD2B, BICD1P1, RAD54L2, MKI67P1, GAS7, TNRC6B, RP11-15P13.1, PAICSP5, HNRNPABP1, ZPR1, TMED8, RP11-173G21.1, RP11-617J18.1, GGN, AFF3, MIEF1, TLX3, IGF1R,
PHB1P11, CHST5, SYCP3, FAM231B, ZNF234, FYN, TAB2, FOXR1, TWF1P1, THAP12, KIAA1958, TMEM170B, RP11-15H20.2, PHF10, CACUL1, CTBP2P4, FBXL18, ATXN2, LPGAT1, RPL3P12, AFF4, AL049794.1, PLAGL2, CTD-2375G15.1, AC073055.2,
ZFHX2, PIP5K1P2, SPOP, RPRD1B, ZNF99, SINHCAFP3, ETF1P1, RP11-170L3.5, LA16C-431H6.6, RP11-351I21.7, EXPH5, RP11-113I24.1, RP11-300D11.3, SRRM2, ZNF680P1, RP11-419L20.2, GPATCH8, TMEM105, AFDN, LPAR4, SHOC2, RPL27AP8, FGFR3P6, USP22, HSP90AA2P

Transcription factor: FOXO3 (forkhead box O3)
